# 2'-deoxyribonucleoside catabolic process

Organism: Xenopus tropicalis
Source: Gene Ontology annotations
Aspect: biological process
Evidence codes: IBA biological aspect of ancestor

The chemical reactions and pathways resulting in the breakdown of any one of a family of organic molecules consisting of a purine or pyrimidine base covalently bonded to a sugar deoxyribose (a deoxyribonucleoside).

Genes annotated directly (1):
- dera (deoxyribose-phosphate aldolase (putative)): involved in, IBA

Further genes annotated to more specific terms (2):
pnp, cda

Identifier: GO:0046121
Synonyms: deoxyribonucleoside breakdown; deoxyribonucleoside catabolic process; deoxyribonucleoside catabolism; deoxyribonucleoside degradation
Parent terms: is a 2'-deoxyribonucleoside metabolic process; is a nucleoside catabolic process
Child terms with annotated genes: deoxyinosine catabolic process (1); deoxyguanosine catabolic process (1); pyrimidine deoxyribonucleoside catabolic process (1)
